Organism: Homo sapiens
Source: Human Phenotype Ontology gene annotations

Genes with this phenotype in their diseases (1):
- IL10RB (interleukin 10 receptor subunit beta): inflammatory bowel disease 25 (OMIM:612567, 1/2)

Phenotype: Enterocutaneous fistula
An abnormal connection (fistula) between the intra-abdominal intestinal tract and the skin.
Identifier: HP:0033279
Parent terms: is a Intestinal fistula
